Organism: Homo sapiens
Source: LncTarD

Negatively regulated targets (1):
- miR-143-3p: Renal cell carcinoma, transcriptional regulation, cancer progression(-);chemoresistance(-); PMID 28644440

Regulator (lncRNA or gene): LncRNA-SARCC
